Organism: Homo sapiens
Source: miEAA, miRTarBase mature

microRNAs (21):
hsa-miR-6771-3p, hsa-miR-6849-3p, hsa-miR-548c-3p, hsa-miR-548s, hsa-miR-340-3p, hsa-miR-4752, hsa-miR-186-5p, hsa-miR-6827-3p, hsa-miR-3675-3p, hsa-miR-3978, hsa-miR-3190-5p, hsa-miR-494-3p, hsa-miR-3942-3p, hsa-miR-6833-5p, hsa-miR-1-3p, hsa-miR-3190-3p, hsa-miR-1203, hsa-miR-6845-3p, hsa-miR-3926, hsa-miR-3613-3p, hsa-miR-4684-5p

microRNA set: SAMD15
